# ATM (ATM serine/threonine kinase)

Organism: Homo sapiens
Source: KEA3, GTEx.coexp library
Content: genes co-expressed with the kinase across GTEx samples

Co-expressed genes (300):
BMF, EIF2AK2, ZKSCAN7, HNRNPH3, MCM3AP-AS1, ZNF589, RBM12B, SEL1L3, STAM-DT, BTN3A3, ZNF417, LINC01480, PAN2, PRR14L, CLEC2D, PHIP, PPWD1, GVQW3, ZNF594, ORMDL1, CPSF6, TRIM22, ATP13A1, PAX5, CEP290,
CAD, EIF2S3, BTN3A2, KCNQ1OT1, BANK1, OGT, IRF3, TBCK, TRA2A, CENPC, ZNF780B, MAP4K1, PARP15, CEP135, MED28, ZBTB25, TIAL1, ZNF107, C1orf220, ZC3H12D, DDX55, E2F5, BIRC6, ABCC10, KMT2A,
CEP192, RBMX, SRSF1, ZNF292, RBM5, ZFP14, FNDC3A, PNISR, POU2AF1, NSD3, HAUS3, PUS7L, MANBA, WDFY4, CCR6, SRSF7, CR2, TYK2, XPO1, HNRNPH1, PROX2, TRIM5, WDR5B, BET1, STAP1,
ZNF587, APOBEC3D, ZNF320, BLK, WDR75, RESF1, GGA2, PRRC2C, DFFB, STX16, PGGHG, ZNF207, ZNF182, ZBTB26, BTN3A1, CCNT2, LINC00996, BCAT1, KLHL9, HNRNPC, CUL7, ZNF518A, RBM39, FAM24B, SLAMF6,
PRP4K, PNN, CHROMR, WDR11, FCMR, ZNF841, TRMT13, ICE2, CDK5RAP3, FCRL1, SSR1, TMEM156, RSRP1, ZNF678, PPIP5K2, FANCF, MRNIP, NONO, ZMYM6, LIG1, LINC01215, RBM26, MS4A1, LINC01237, APOBEC3F,
CTC1, ADAR, HPS3, WDR6, NUP210, DRAM2, ZNF397, NLRC3, CEP120, INTS6L, MDM4, SLC35E2B, NSUN5P1, NIBAN3, ZNF737, MED23, U2AF2, POLG2, SP140, HLA-DOB, FCRL2, AKAP17A, ATG12, FIRRE, MPHOSPH8,
SF3B1, TTC17, CREBZF, HP1BP3, POU2F2, CLK2, MBD4, OFD1, ITGA4, UBA7, COPB1, PAPOLA, ARHGEF1, HAUS5, FUBP1, CD27, CERKL, TMPO, AP4B1, DMTF1, LMF2, TTC14, BIRC2, ZNF718, SMARCAD1,
USP48, EIF2AK3-DT, ZNF175, LINC00926, ADPGK, MITD1, HERC4, CGGBP1, ERCC5, SLC33A1, QSOX2, INTS4, FKBP11, DPH7, HLA-DOA, CEPT1, LINC01781, SYVN1, SND1, DDX39B, ZNF224, TLR10, ANKRD49, LINC00954, SRSF6,
HELZ, ZNF225, SETDB2, SP140L, PRPF38B, ZNF785, ZNF550, ZC3H11A, TUBGCP6, AHSA2P, LCOR, INVS, TAS2R5, UHRF2, ZNF37A, DDX17, CNR2, STAT2, TRMT10B, BCLAF1, WASHC4, GIT2, TNFRSF13C, GVINP1, FAM111A,
CLUHP3, HEATR6, DIP2A, NKTR, CEP44, MIS12, GATAD1, PLAG1, KRIT1, PAXIP1-AS2, NOL8, DCAF17, UBXN7, AGO3, MON2, ZBTB40, PHF6, GPR174, ZNF512, CD84, PLXNA3, ZNF780A, PIKFYVE, ZNF37BP, CIITA,
CARD11, FAM111A-DT, DENND4A, MAP3K7, ZRANB2, SPCS3, TRIM27, TMC8, AP4B1-AS1, ZNF439, SAMD9L, ZCCHC7, ACIN1, BTN2A2, ITFG2, TP53INP1, RNF213, TASOR, CD19, PLPP5, TMEM39A, ZNF862, CD79A, N4BP2, JADE2,
RFC1, U2SURP, SLC38A10, VHL, TGIF2, CD79B, SPATA13, BUB3, ALG13, IRF8, ANKZF1, PSMA3-AS1, MIR4453HG, PRKCSH, GOLGA3, SUPT7L, FCRL5, SMCHD1, VPS13C, ALG2, CD22, STT3A, TRIM52, ZBTB1, TIA1
